Disease: Myoclonic Epilepsies, Progressive
Species: Homo sapiens
Database: Comparative Toxicogenomics Database
Identifier: MESH:D020191

Marker or mechanism genes (17):
- AFG3L2 (AFG3 like matrix AAA peptidase subunit 2): PMID 25401298
- ATN1 (atrophin 1): PMID 10814707
- CERS1 (ceramide synthase 1): OMIM 616230
- CHD2 (chromodomain helicase DNA binding protein 2): OMIM 615369
- CLN6 (CLN6 transmembrane ER protein): PMID 25401298
- EPM2A (EPM2A glucan phosphatase, laforin): PMID 25401298
- GOSR2 (golgi SNAP receptor complex member 2): OMIM 614018
- KCNC1 (potassium voltage-gated channel subfamily C member 1): PMID 25401298
- LMNB2 (lamin B2): OMIM 616540
- NEU1 (neuraminidase 1): PMID 25401298
- NHLRC1 (NHL repeat containing E3 ubiquitin protein ligase 1): PMID 25401298
- PRDM8 (PR/SET domain 8): OMIM 616640
- PRNP (prion protein (Kanno blood group)): PMID 25401298
- SACS (sacsin molecular chaperone): PMID 25401298
- SERPINI1 (serpin family I member 1): PMID 25401298
- TBC1D24 (TBC1 domain family member 24): PMID 25401298
- TSC1 (TSC complex subunit 1): PMID 17484760
